Organism: Rattus norvegicus
Source: Alliance of Genome Resources disease annotations
Evidence codes: IEA electronic annotation

Associated genes (1):
- Grip1 (glutamate receptor interacting protein 1): implicated via orthology, IEA based on GRIP1 (Hsa)

Disease: Fraser syndrome 3
A Fraser syndrome that has material basis in homozygous or compound heterozygous mutation in the GRIP1 gene on chromosome 12q14.3.
Identifier: DOID:0111406
Synonyms: FRASRS3
Parent terms: is a Fraser syndrome
